# Abnormality of blood and blood-forming tissues

Organism: Homo sapiens
Source: Enrichr library DisGeNET
Set type: genes associated with a disease
Resource: https://www.disgenet.org

Genes (13):
- CYP2C9 (cytochrome P450 family 2 subfamily C member 9)
- ATRX (ATRX chromatin remodeler)
- CLDN1 (claudin 1)
- VKORC1 (vitamin K epoxide reductase complex subunit 1)
- CYP2A6 (cytochrome P450 family 2 subfamily A member 6)
- SAR1B (secretion associated Ras related GTPase 1B)
- ABHD5 (abhydrolase domain containing 5, lysophosphatidic acid acyltransferase)
- CYP4V2 (cytochrome P450 family 4 subfamily V member 2)
- MPO (myeloperoxidase)
- GLB1 (galactosidase beta 1)
- CARD9 (caspase recruitment domain family member 9)
- FIG4 (FIG4 phosphoinositide 5-phosphatase)
- IFNGR1 (interferon gamma receptor 1)
